Organism: Homo sapiens
Source: Harmonizome dataset DISEASES Curated Gene-Disease Association Evidence Scores
Set type: disease
Association: gene-disease associations by integrating evidence from manual literature curation
Measurement: association by literature curation

Genes (21):
- ANTXR1 (ANTXR cell adhesion molecule 1)
- APCDD1 (APC down-regulated 1)
- CDH3 (cadherin 3)
- CDSN (corneodesmosin)
- DSC3 (desmocollin 3)
- DSG1 (desmoglein 1)
- DSG4 (desmoglein 4)
- HR (HR lysine demethylase and nuclear receptor corepressor)
- KRT71 (keratin 71)
- KRT74 (keratin 74)
- KRT85 (keratin 85)
- LIPH (lipase H)
- LPAR6 (lysophosphatidic acid receptor 6)
- POC1A (POC1 centriolar protein A)
- RPL21 (ribosomal protein L21)
- SMARCA2 (SWI/SNF related BAF chromatin remodeling complex subunit ATPase 2)
- SNRPE (small nuclear ribonucleoprotein polypeptide E)
- SOX18 (SRY-box transcription factor 18)
- SPINK5 (serine peptidase inhibitor Kazal type 5)
- ST14 (ST14 transmembrane serine protease matriptase)
- WNT10A (Wnt family member 10A)

Gene list: hypotrichosis
A hair disease that is characterized by sparse hair on the scalp resulting from abnormal hair follicle development and has_material_basis in mutations in proteins involved in hair growth, division or proliferation of cells within hair follicles. (Human Disease Ontology, DOID_4535)
